PPM1B
Homo sapiens, Enrichr library Phosphatase Substrates from DEPOD

Set type: substrates of a phosphatase
Resource: http://www.koehn.embl.de/depod/

Genes (9):
BAD CDK2 CDK6 CDK9 CETN1 CETN2 IKBKB MAP3K7 MSN
